Gene list: Pleomorphic Lipoma
Species: Homo sapiens
Database: Enrichr library DisGeNET
Set type: genes associated with a disease
Resource: https://www.disgenet.org

Genes (13):
ALPP, ASRGL1, ATHS, ATRNL1, BAP1, CCL27, CD6, KNTC1, MDM2, NAT10, PDLIM3, PTEN, SLPI
